# Bronchopulmonary Dysplasia

Organism: Homo sapiens
Source: Harmonizome dataset CTD Gene-Disease Associations
Set type: disease
Association: gene-disease associations by manual literature curation
Measurement: association by literature curation

Bronchopulmonary dysplasia is a chronic respiratory disease that results from complications related to lung injury during the treatment of respiratory distress syndrome in low-birth-weight premature infants or from abnormal lung development in older infants. Clinical signs are tachypnea, tachycardia and signs of respiratory distress such as intercostal recession, grunting and nasal flaring. (Orphanet Rare Disease Ontology, Orphanet_70589)

Genes (43):
- POSTN (periostin)
- IL1B (interleukin 1 beta)
- TXN (thioredoxin)
- BCL2 (BCL2 apoptosis regulator)
- CALB1 (calbindin 1)
- VEGFA (vascular endothelial growth factor A)
- CASP3 (caspase 3)
- AKT1 (AKT serine/threonine kinase 1)
- IL4 (interleukin 4)
- TNF (tumor necrosis factor)
- CCL2 (C-C motif chemokine ligand 2)
- CXCL8 (C-X-C motif chemokine ligand 8)
- PDGFRA (platelet derived growth factor receptor alpha)
- CCL3 (C-C motif chemokine ligand 3)
- HPGD (15-hydroxyprostaglandin dehydrogenase)
- TGFBR2 (transforming growth factor beta receptor 2)
- HSD11B2 (hydroxysteroid 11-beta dehydrogenase 2)
- BIRC5 (baculoviral IAP repeat containing 5)
- COL3A1 (collagen type III alpha 1 chain)
- EDNRB (endothelin receptor type B)
- PTGS2 (prostaglandin-endoperoxide synthase 2)
- VCAM1 (vascular cell adhesion molecule 1)
- MDK (midkine)
- ACTG2 (actin gamma 2, smooth muscle)
- CASP1 (caspase 1)
- BCL2A1 (BCL2 related protein A1)
- ELN (elastin)
- CIDEA (cell death inducing DFFA like effector a)
- SFTPB (surfactant protein B)
- TNFSF9 (TNF superfamily member 9)
- RXRA (retinoid X receptor alpha)
- CCL4 (C-C motif chemokine ligand 4)
- NOS3 (nitric oxide synthase 3)
- NGF (nerve growth factor)
- MAP2K1 (mitogen-activated protein kinase kinase 1)
- TLR4 (toll like receptor 4)
- FGF2 (fibroblast growth factor 2)
- TFRC (transferrin receptor)
- PECAM1 (platelet and endothelial cell adhesion molecule 1)
- MYC (MYC proto-oncogene, bHLH transcription factor)
- IL10 (interleukin 10)
- TGFBR1 (transforming growth factor beta receptor 1)
- TGFB3 (transforming growth factor beta 3)

Link: http://ctdbase.org/detail.go?type=disease&acc=MESH:D001997
